# congenital disorder of glycosylation Ih

Organism: Homo sapiens
Source: Rat Genome Database disease ontology annotations
Evidence codes: EXP inferred from experiment; IAGP association of genotype and phenotype

A congenital disorder of glycosylation I that is characterized by gastrointestinal symptoms (diarrhea, vomiting, feeding problems with failure to thrive, protein-losing enteropathy), edema and ascites (including hydrops fetalis), hepatomegaly, renal tubulopathy, coagulation anomalies due to thrombocytopenia, brain involvement (psychomotor delay, seizures, ataxia), facial dysmorphism (low-set ears and retrognathia), pes equinovarus, and muscular hypotonia and has material basis in heterozygous mutation in the gene encoding dolichyl-P-glucose:Glc-1-Man-9-GlcNAc-2-PP-dolichyl-alpha-3-glucosyltransferase on chromosome 11q14.

Genes annotated directly (1):
- ALG8 (ALG8 alpha-1,3-glucosyltransferase): EXP from CTD; IAGP from ClinVar; IAGP from OMIM; 6 more

Identifier: DOID:0080560
Synonyms: ALG8-CDG; ALG8 CONGENITAL DISORDER OF GLYCOSYLATION; CDG1H; CDG IH; CDGIH; congenital disorder of glycosylation 1h
Parent terms: is a congenital disorder of glycosylation type I; is a autosomal recessive disease
